GeneRIF Biological Term Annotations
Organism: Homo sapiens
Source: Harmonizome
Statements describing functions of genes distilled from biomedical publications

MERTK, TUB, TULP1 (preybinding)
HIRA, NRF1, RGS16, RGSL1, RP2, SOD2 (fig)
CARM1, CFTR, ESR2 (selfidentified)
GCK, SEL1L (sscell)
ACE2, RGS2 (barttersgitelmans)
RHCE, RHD (rhdweak)
CBL, FCER1G (cd2associated)
SPTBN1, SPTBN2 (beta2sp)
CCL2, CXCL8 (progestrone)
MAPK14, NFKB1, NOX4, PTGS2, TGFB1 (pathobiochemistry)
ENTPD1, NT5E (cd39cd73mediated)
CNP, EIF2AK3, MBP, MOBP, PLP1 (mobp; myelin-associated oligodendrocyte basic protein.  (NCBI Entrez Gene Database, 4336))
CCN1, IFNG, KIR2DL4, NCR1, NCR3 (dnk)
MYD88, TICAM2, TIRAP, TLR4 (a46)
FAT1, GPR78, MLC1, PER3, SPAST, TPH2 (bpad)
BRCA1, BRCA2 (rejoin)
CLEC1B, PDPN (clec2dependent)
APP, BACE1, PRNP (appwt)
CREBZF, TP53 (blzip)
CYP1A1, GSTM1, GSTT1 (hyperinducible)
FYN, MAPK1, SPARC (fynerk)
DBNDD2, DIAPH3, HSP90AA1, KCNH2, MAPK8 (isoformselective)
C1QBP, SMAD2, SMAD3, SOX9, YBX1 (ccaatbinding)
CXCL8, PCDH10 (nap1wave1)
ANXA1, HMGB1 (apoptosing)
ATM, MTOR (highlet)
FOS, JUN, MMP9, TGM2 (junfos)
CD34, CXCL12, CXCR4 (hschpc)
ADAMTS17, FBN1 (wms)
MERTK, RPE65 (homoallelism)
